microRNA set: apoptotic signaling pathway (GO:0097190)
Species: Mus musculus
Database: miEAA, GO Annotations indirect mature

microRNAs (180):
mmu-miR-105, mmu-miR-106a-5p, mmu-miR-106b-5p, mmu-miR-10a-5p, mmu-miR-10b-5p, mmu-miR-1187, mmu-miR-1192, mmu-miR-1195, mmu-miR-1198-5p, mmu-miR-1199-5p, mmu-miR-122-5p, mmu-miR-124-3p, mmu-miR-125b-5p, mmu-miR-1264-3p, mmu-miR-126a-5p, mmu-miR-128-3p, mmu-miR-129-1-3p, mmu-miR-129-2-3p, mmu-miR-129-5p, mmu-miR-1306-5p, mmu-miR-134-5p, mmu-miR-136-5p, mmu-miR-142a-5p, mmu-miR-143-3p, mmu-miR-149-5p,
mmu-miR-150-5p, mmu-miR-151-5p, mmu-miR-155-5p, mmu-miR-17-3p, mmu-miR-17-5p, mmu-miR-181a-5p, mmu-miR-185-5p, mmu-miR-188-5p, mmu-miR-1896, mmu-miR-1912-3p, mmu-miR-1927, mmu-miR-1933-3p, mmu-miR-1955-3p, mmu-miR-19a-3p, mmu-miR-19b-3p, mmu-miR-1b-5p, mmu-miR-200a-3p, mmu-miR-200b-3p, mmu-miR-200c-3p, mmu-miR-202-5p, mmu-miR-203-3p, mmu-miR-203-5p, mmu-miR-207, mmu-miR-20a-5p, mmu-miR-20b-5p,
mmu-miR-210-3p, mmu-miR-216a-5p, mmu-miR-216b-5p, mmu-miR-21a-5p, mmu-miR-23a-3p, mmu-miR-23b-3p, mmu-miR-24-3p, mmu-miR-26a-5p, mmu-miR-27a-3p, mmu-miR-291b-3p, mmu-miR-296-3p, mmu-miR-297a-5p, mmu-miR-297b-3p, mmu-miR-297b-5p, mmu-miR-297c-5p, mmu-miR-298-5p, mmu-miR-29b-3p, mmu-miR-301b-3p, mmu-miR-3064-5p, mmu-miR-3066-5p, mmu-miR-3069-3p, mmu-miR-3074-5p, mmu-miR-3075-5p, mmu-miR-3079-5p, mmu-miR-3082-5p,
mmu-miR-3085-3p, mmu-miR-3087-3p, mmu-miR-3089-5p, mmu-miR-3093-3p, mmu-miR-3095-3p, mmu-miR-3095-5p, mmu-miR-30e-5p, mmu-miR-324-3p, mmu-miR-326-3p, mmu-miR-329-3p, mmu-miR-330-5p, mmu-miR-331-3p, mmu-miR-331-5p, mmu-miR-338-3p, mmu-miR-339-5p, mmu-miR-340-5p, mmu-miR-342-3p, mmu-miR-343, mmu-miR-344d-3p, mmu-miR-344e-3p, mmu-miR-344f-3p, mmu-miR-3470b, mmu-miR-3471, mmu-miR-3473c, mmu-miR-34b-5p,
mmu-miR-351-5p, mmu-miR-3572-3p, mmu-miR-362-3p, mmu-miR-362-5p, mmu-miR-369-3p, mmu-miR-374b-5p, mmu-miR-377-3p, mmu-miR-381-3p, mmu-miR-384-3p, mmu-miR-3969, mmu-miR-410-3p, mmu-miR-425-5p, mmu-miR-429-3p, mmu-miR-434-3p, mmu-miR-452-3p, mmu-miR-453, mmu-miR-465a-5p, mmu-miR-465b-5p, mmu-miR-465c-5p, mmu-miR-466a-3p, mmu-miR-466a-5p, mmu-miR-466b-3p, mmu-miR-466c-3p, mmu-miR-466d-3p, mmu-miR-466d-5p,
mmu-miR-466e-3p, mmu-miR-466e-5p, mmu-miR-466f, mmu-miR-466f-3p, mmu-miR-466f-5p, mmu-miR-466h-3p, mmu-miR-466h-5p, mmu-miR-466i-3p, mmu-miR-466i-5p, mmu-miR-466j, mmu-miR-466k, mmu-miR-466l-5p, mmu-miR-466m-3p, mmu-miR-466m-5p, mmu-miR-466n-3p, mmu-miR-466n-5p, mmu-miR-466o-3p, mmu-miR-466p-3p, mmu-miR-466p-5p, mmu-miR-467a-5p, mmu-miR-467g, mmu-miR-495-3p, mmu-miR-503-5p, mmu-miR-505-5p, mmu-miR-5098,
mmu-miR-5101, mmu-miR-511-3p, mmu-miR-5116, mmu-miR-5119, mmu-miR-5127, mmu-miR-5135, mmu-miR-539-3p, mmu-miR-539-5p, mmu-miR-590-5p, mmu-miR-665-3p, mmu-miR-669a-3-3p, mmu-miR-669a-3p, mmu-miR-669m-3p, mmu-miR-669m-5p, mmu-miR-669o-3p, mmu-miR-675-3p, mmu-miR-680, mmu-miR-690, mmu-miR-691, mmu-miR-706, mmu-miR-709, mmu-miR-741-3p, mmu-miR-743a-3p, mmu-miR-743b-3p, mmu-miR-760-5p,
mmu-miR-7a-5p, mmu-miR-7b-5p, mmu-miR-876-5p, mmu-miR-9-5p, mmu-miR-93-5p
